Organism: Homo sapiens
Source: miEAA, GO Annotations indirect mature

microRNAs (23):
- hsa-miR-196b-5p
- hsa-miR-185-5p
- hsa-miR-4644
- hsa-miR-4458
- hsa-let-7c-5p
- hsa-miR-5192
- hsa-miR-490-3p
- hsa-let-7i-5p
- hsa-let-7e-5p
- hsa-miR-4306
- hsa-miR-4789-5p
- hsa-miR-98-5p
- hsa-miR-4254
- hsa-let-7a-5p
- hsa-let-7b-5p
- hsa-miR-4500
- hsa-let-7f-5p
- hsa-miR-619-3p
- hsa-miR-196a-5p
- hsa-miR-17-5p
- hsa-let-7d-5p
- hsa-miR-4662a-3p
- hsa-let-7g-5p

microRNA set: sulfite oxidase activity (GO:0008482)
